GO term: organic acid transport
Species: Canis lupus familiaris
Database: Gene Ontology annotations
Description: The directed movement of organic acids, any acidic compound containing carbon in covalent linkage, into, out of or within a cell, or between cells, by means of some agent such as a transporter or pore.
Identifier: GO:0015849
Parent terms: is a transport
Child terms with annotated genes: alkanesulfonate transmembrane transport (3); carboxylic acid transport (211)
Aspect: biological process
Evidence codes: IEA electronic annotation

Genes annotated directly (1):
- SLC16A6 (solute carrier family 16 member 6): involved in, IEA

Further genes annotated to more specific terms (210):
SLC1A1, SLC1A4, SLC10A2, ABCC3, LLGL2, SLC27A5, SLC1A6, SLC6A8, SLC17A5, SLCO1B2, SLC1A5, CTNS, SLC16A14, SLC22A13, SLC36A4, SLC25A12, SLC27A3, SLC38A2, SLC23A1, LRRC8E, SLC13A2, SLC51B, SLC16A13, A0A8I3P3R2, SLC7A8,
PLA2G2E, SLC6A15, SLC26A1, ABCC11, PLA2G10, SLC10A6, LOC100686507, SLC25A35, SLC43A1, SLC6A5, MPC1, GJA1, SLC19A1, SLC27A6, SLC26A5, CLN3, SLC7A11, SLC6A11, SFXN5, UCP2, LOC119869278, SLC27A4, ABCC6, SLC17A7, CPT1A,
SLC13A3, PLA2G12A, RBP1, SLC6A6, SLC51A, DRD2, SLC16A12, SLC16A7, SLC26A2, SLC27A2, CPT1B, ABCD1, SLC25A18, SLCO4A1, SLC6A7, SLCO1C1, SFXN2, SLC36A1, SLC25A26, SLC38A7, ABCC1, SLC26A8, LRRC8A, SLC10A3, SLC1A3,
FABP4, PLA2G2F, DRD3, PROCA1, SLC25A17, PLA2G2C, SLC26A7, SLC1A7, PLA2G5, SLC38A5, SLC6A17, SLC17A6, SLC38A10, A0A8I3RXJ7, RPS6KB1, SLC16A11, SLCO2A1, SLC16A5, SLC6A14, ABCB1, SLC46A1, SLC13A5, SLC16A4, CD36, SLC38A8,
SLC10A1, SLC38A6, RBP7, SLC16A8, SLC43A2, TSPO2, VPS54, SLC66A1, SLC32A1, SLC16A9, SLC15A4, SLC7A1, SLC25A22, SLC25A11, SLC25A15, ABCB11, SLC25A2, SFXN1, CELSR3, SLC47A1, SLC38A1, SLC3A2, A0A8I3Q020, A0A8I3N5K8, SLC38A9,
PLA2G1B, MFSD12, SLC25A10, NMUR2, A0A8I3NC10, LOC482987, SLC5A12, SLC7A9, ABCD3, APOE, CRABP1, SLC6A20, SLC5A8, NHERF1, SLC25A38, LOC609612, SLCO2B1, CPT2, SLC26A10, SLC38A11, LOC476816, SLC35D1, LOC100683471, SLC1A2, SLC35D2,
SLC7A10, SLC26A4, ACE, SLC25A44, TTYH3, SLC7A7, SLC7A2, SLC3A1, SLC22A1, SLC22A6, SLC7A6, SLC16A10, TTYH2, SLC38A3, SLC6A1, LOC100686848, SLC36A2, MPC2, SLC25A13, SLC6A12, SLC17A8, SLC22A11, LEP, SLC7A5, SFXN3,
LRRC8D, ABCC2, SLC25A1, MFSD2A, ABCD4, SLC25A29, SLCO1A2, ABCC5, PLA2G3, FABP1, LOC119866851, ACE2, SLC6A13, ABCD2, PLA2G12B, SLC25A21, PLA2G2D, SLC38A4, FABP9, LOC487015, SLC26A9, SLC27A1, SLCO3A1, SLC5A6, NOS2,
SLC16A3, ABCB4, PSAP, SLC10A4, A0A8I3PQY0, SLC22A2, ATP8B1, ABCC10, DRD4, A0A8I3MHS7
